# CBC542 (CYLD)

Organism: Homo sapiens
Source: Harmonizome dataset NURSA Protein Complexes
Set type: protein complex
Association: protein-protein complex associations by identification of protein in complex recovered using IP-MS
Measurement: protein complex by immuno-precipitation followed by mass spectrometry

Genes (179):
TUBB, OAS2, KIF3C, MCM7, MARS1, WWC3, HSPA1L, TUBB7P, TPM4, TRIM28, TUBB3, HSPA5, MAP7D3, S100P, ALDOA, PRDX1, POLR2C, PGK1, RAF1, HSPA8, FLNA, NME1-NME2, ALMS1, MAP7D1, CLASP2,
RUVBL1, ROCK2, VARS1, HCFC1, CAVIN1, PHLDB3, KPNB1, OGT, EPRS1, SQSTM1, TNN, PFKP, HRNR, NUBP2, KLC3, MARK4, HSPA6, MYH9, FAM120A, FASN, KRIT1, UBAP2L, CEP43, CLTC, PCBP2,
RAVER1, PKM, IARS1, AARS1, YWHAB, SEC16A, CAMSAP3, ZC3H18, MAGED1, NOC4L, ACTG1, FLG2, GSN, FAM120C, EEF1A1, CIT, LARS1, ARAF, MVP, NCAPG, IQGAP1, GTF3C5, PCBP3, FIGNL1, CCT5,
TPI1, CAD, PCMT1, DDX17, EIF4A3, CCAR2, PUM1, DCD, FNDC11, PPP2R3C, COMT, TUBA4A, EEF1A2, HSP90AB1, TAGLN3, ENO1, CEP350, CNOT1, CKAP2, ULK1, HSPA4, GREB1, SKP1, PDCD6IP, CSNK1A1L,
TRIM33, TPM3, SCYL2, EIF3A, EEF1D, TUBAL3, GCN1, EIF4A2, GAPDH, VIM, CEP170, TRIM37, CLINT1, CYP24A1, F3, KIFC3, EIF2B4, PPP1R13L, YWHAZ, PLIN3, EIF4A1, HSP90AA1, HNRNPU, HSPA4L, C4B,
FLII, CLASP1, OFD1, UBA52, ACTG2, JUP, EEF1G, UBA1, TUBB6, PFN1, PSMC6, ARHGAP32, HSPB1, ANKHD1-EIF4EBP3, EEF2, HSPA2, NBN, CCT8, RPLP2, PDE3A, NDRG1, ELOC, SMC2, CKAP5, LDHA,
GPI, MAP7, NUDC, NACA, PCBP1, PFKM, TUBA1C, AP1G2, ESRP2, FHL2, PC, TUBB2A, IQCB1, RIF1, ARHGEF28, TKT, POLR2B, CAPNS1, HSPA1B, PPIA, XRN1, POF1B, EIF4G1, DNAJA1, DDB1,
MYH14, TUBA3E, CCT2, TUBB4B
